# GOBP_POSITIVE_REGULATION_OF_AMINO_ACID_TRANSPORT

Organism: Mus musculus
Source: MSigDB 2026.2.Mm, GO biological process

positive regulation of amino acid transport

Members (37):
Gabbr1, Ptgs2, Cltrn, Htr6, Stxbp1, Slc6a1, Slc38a3, Nr3c1, Avpr1a, Slc7a5, Slc12a2, Trh, Syt4, Snap25, Arl6ip1, Adora2a, Slc36a2, Kmo, Ace2, Itgb1, Avp, Cck, Slc17a8, Ntsr1, Htr2c,
Arhgef11, Grik1, Rab3gap1, P2rx7, Dtnbp1, Psen1, Agt, Dpysl2, Abat, Avpr1b, Grin2b, Ptger2

Exact source: GO:0051957
